abnormal total retina thickness
Mus musculus, Mouse Genome Informatics, Mammalian Phenotype annotations of single-gene genotypes

increased or decreased width of the retina through the center plane

Identifier: MP:0011963
Synonyms: abnormal total retinal thickness
Parent terms: is a abnormal retina morphology
Child terms with annotated genes: increased total retina thickness (22); decreased total retina thickness (198)

Genes whose perturbation gives this phenotype (3):
- Cerkl (ceramide kinase-like): Cerkl<em1Gmar>/Cerkl<tm1.1Geno> PMID:32658961
- Hdac2 (histone deacetylase 2): Hdac2<tm1Lex>/Hdac2<+> PMID:23696608
- Ncam1 (neural cell adhesion molecule 1): Ncam1<tm1Cgn>/Ncam1<tm1Cgn> PMID:27103522

Further genes annotated to more specific terms (220):
Epor, Timm50, Fscn2, Pom121, Ywhab, Pitx2, Brd4, Ift56, Prr35, Atxn7l3, Mapkap1, Ca14, G3bp1, Dhx40, Lct, Frem2, Nek1, Iqce, Kcnv2, Mrm2, Cfap418, Wdr45, Ube3c, Scrib, Tatdn2,
Slc6a6, Marcksl1, Tle1, Fastkd2, Wipi2, C1qtnf5, Rnf38, Ccdc181, Ankrd27, Crybb1, Dram2, Ptbp2, Mbd5, Gins4, Bahd1, Ppp4r3b, Zbtb5, Ambra1, Ndufa8, Mmd, Ginm1, Dbnl, Wdr81, Sh3pxd2b, Mettl23,
Ndufs7, App, Mtcl2, Zdhhc5, Gnb1, Mmp11, Taf6, Cldn12, Kcnb1, Klk5, Npepps, Slc44a1, Setx, Aqp6, Pth1r, Emg1, Irs2, Sdc2, Pgam5, Eif4g1, Gkap1, Bscl2, Mpp2, Eif4h, Dbn1,
Chpf, Aldh1a3, Pkig, Slc25a10, Yipf5, Wrnip1, Bmp4, Prkd3, Ftsj1, Nmnat1, Rspo1, Hmmr, Atp5mc2, Ctsh, Jcad, Ppt1, Ahsa2, Bcl7b, Ccdc125, Ndufs1, Strn4, Syne2, Hnf4a, Cyp7b1, Thra,
Lamb2, nob10, Csk, Tmem106b, Ino80d, hug, Dusp11, Mogat1, Iqsec3, Hrh4, Laptm4a, Clpsl2, Trib2, Rps6kc1, Csnk1g2, Lamtor5, Dyrk1b, Lep, Cyp4f16, Impdh1, Rnf44, Slc7a14, Pigq, Ppp2cb, Idua,
Igfbp3, Arhgef40, Rho, Nup62, Prox1, Prph2, Vsx2, Kansl1l, Ackr3, Rd3, Rimoc1, Cstb, Adipor1, Sbk1, Stx1a, Ankrd10, Sun1, Tlcd3b, Adgrg7, Trim3, Prkab1, Epc2, Timp2, Abitram, Lypla1,
Wsb2, Rabgap1, Pdhx, Cyp4v3, Ccnd1, D16Ertd472e, Mertk, Chst10, Zfp580, Nr1d1, Nudt5, Syngr3, Mapt, Ncs1, Ccnt2, Gngt2, Lca5l, Mab21l1, Sarnp, Zscan21, Pde4dip, Unc119, Uso1, Bbs10, Rundc3b,
Rnft2, Mtmr12, Trim59, Vps37d, Lrp5, Lpcat1, Aph1a, Pde6b, Dcaf7, Nlrp2, Plscr1, Cep250, Efcab14, Atp13a4, Hibadh, Med25, Vldlr, Grk1, Cngb1, Tnks, Cant1, Irf3, Fscb, Mccc1, Optn,
Arsg, Stx5a, Nacc1, 9930012K11Rik, Nudt13, Large2, Ap4e1, Cep19, Parp1, Rnf10, Atoh7, Aldoa, Zfp871, Rbp4, Ap1ar, Cwc27, Cdsn, Gli3, Zfp445, Cacng7
